Cell type: Monocytes, Spinal cord
Species: Mus musculus
Database: singleCellBase
Papers: Neonatal microglia-organized scar-free spinal cord repair
Tissue: Spinal cord

Markers, PMID 33029008 (2):
- Ccr2 (C-C motif chemokine receptor 2)
- Ly6c1 (lymphocyte antigen 6 family member C1)
